Disease: platelet storage pool deficiency
Species: Xenopus tropicalis
Database: Alliance of Genome Resources disease annotations
Description: Disorder characterized by a decrease or lack of platelet dense bodies in which the releasable pool of adenine nucleotides and 5HT are normally stored.
Identifier: DOID:2223
Synonyms: Acquired Storage Pool Disease; dense body defect; Familial Platelet Storage Pool Disease; platelet dense granule deficiency; Platelet granule deficiency disorder; platelet storage pool defect
Parent terms: is a blood platelet disease
Child terms with annotated genes: Hermansky-Pudlak syndrome (24)
Evidence codes: IEA electronic annotation

Associated genes (15):
- slc7a11 (solute carrier family 7 member 11): implicated via orthology, IEA based on Slc7a11 (Mmu)
- dtnbp1 (dystrobrevin binding protein 1): implicated via orthology, IEA based on Dtnbp1 (Mmu)
- dock7 (dedicator of cytokinesis 7): implicated via orthology, IEA based on Dock7 (Mmu)
- rab27a (RAB27A, member RAS oncogene family): implicated via orthology, IEA based on Rab27a (Mmu)
- hps4 (HPS4, biogenesis of lysosomal organelles complex 3 subunit 2): implicated via orthology, IEA based on Hps4 (Mmu)
- hps5 (Hermansky-Pudlak syndrome 5): implicated via orthology, IEA based on Hps5 (Mmu)
- lyst (lysosomal trafficking regulator): implicated via orthology, IEA based on Lyst (Mmu)
- rab38 (RAB38, member RAS oncogene family): implicated via orthology, IEA based on Rab38 (Rno)
- ap3d1 (adaptor related protein complex 3 subunit delta 1): implicated via orthology, IEA based on Ap3d1 (Mmu)
- ap3b1 (adaptor related protein complex 3 subunit beta 1): implicated via orthology, IEA based on Ap3b1 (Mmu)
- rab27b (RAB27B, member RAS oncogene family): implicated via orthology, IEA based on Rab27b (Mmu)
- bloc1s6 (biogenesis of lysosomal organelles complex-1, subunit 6, pallidin): implicated via orthology, IEA based on Bloc1s6 (Mmu)
- hps1 (HPS1, biogenesis of lysosomal organelles complex 3 subunit 1): implicated via orthology, IEA based on Hps1 (Mmu)
- hps3 (HPS3, biogenesis of lysosomal organelles complex 2 subunit 1): implicated via orthology, IEA based on Hps3 (Mmu)
- bloc1s5 (biogenesis of lysosomal organelles complex 1 subunit 5): implicated via orthology, IEA based on Bloc1s5 (Mmu)

Further genes annotated to more specific terms (12):
- ccl5 (chemokine (C-C motif) ligand 5)
- cxcr4 (C-X-C motif chemokine receptor 4)
- bloc1s2 (biogenesis of lysosomal organelles complex-1, subunit 2)
- bloc1s1 (biogenesis of lysosomal organelles complex 1 subunit 1)
- bloc1s3 (biogenesis of lysosomal organelles complex-1, subunit 3)
- vps33a (VPS33A, CORVET/HOPS core subunit)
- bloc1s4 (biogenesis of lysosomal organelles complex-1, subunit 4, cappuccino)
- rabggta (Rab geranylgeranyltransferase subunit alpha)
- hps6 (HPS6, biogenesis of lysosomal organelles complex 2 subunit 3)
- snapin (SNAP-associated protein)
- ccz1b (CCZ1 homolog B, vacuolar protein trafficking and biogenesis associated)
- kxd1 (KxDL motif containing 1)
